Organism: Homo sapiens
Source: Harmonizome dataset GO Molecular Function Annotations 2023
Set type: molecular function
Association: gene-molecular function associations from curated gene annotations
Measurement: association by literature curation

Genes (45):
- CCL1 (C-C motif chemokine ligand 1)
- CCL11 (C-C motif chemokine ligand 11)
- CCL13 (C-C motif chemokine ligand 13)
- CCL14 (C-C motif chemokine ligand 14)
- CCL15 (C-C motif chemokine ligand 15)
- CCL16 (C-C motif chemokine ligand 16)
- CCL17 (C-C motif chemokine ligand 17)
- CCL18 (C-C motif chemokine ligand 18)
- CCL19 (C-C motif chemokine ligand 19)
- CCL2 (C-C motif chemokine ligand 2)
- CCL20 (C-C motif chemokine ligand 20)
- CCL21 (C-C motif chemokine ligand 21)
- CCL22 (C-C motif chemokine ligand 22)
- CCL23 (C-C motif chemokine ligand 23)
- CCL24 (C-C motif chemokine ligand 24)
- CCL25 (C-C motif chemokine ligand 25)
- CCL26 (C-C motif chemokine ligand 26)
- CCL27 (C-C motif chemokine ligand 27)
- CCL3 (C-C motif chemokine ligand 3)
- CCL3L1 (C-C motif chemokine ligand 3 like 1)
- CCL4 (C-C motif chemokine ligand 4)
- CCL4L1 (C-C motif chemokine ligand 4 like 1)
- CCL5 (C-C motif chemokine ligand 5)
- CCL7 (C-C motif chemokine ligand 7)
- CCL8 (C-C motif chemokine ligand 8)
- CCR2 (C-C motif chemokine receptor 2)
- CCRL2 (C-C motif chemokine receptor like 2)
- CNIH4 (cornichon family member 4)
- CX3CL1 (C-X3-C motif chemokine ligand 1)
- CXCL13 (C-X-C motif chemokine ligand 13)
- DEFB1 (defensin beta 1)
- DEFB103A (defensin beta 103A)
- DEFB106A (defensin beta 106A)
- DEFB109B (defensin beta 109B)
- DEFB110 (defensin beta 110)
- DEFB114 (defensin beta 114)
- DEFB130A (defensin beta 130A)
- DEFB133 (defensin beta 133 (pseudogene))
- DEFB4A (defensin beta 4A)
- LOC100133267
- MSMP (microseminoprotein, prostate associated)
- NARS1 (asparaginyl-tRNA synthetase 1)
- NES (nestin)
- XCL1 (X-C motif chemokine ligand 1)
- XCL2 (X-C motif chemokine ligand 2)

Gene set: CCR chemokine receptor binding
Interacting selectively and non-covalently with a CCR chemokine receptor. (Gene Ontology, GO_0048020)
Link: http://amigo.geneontology.org/amigo/term/GO:0048020
